Relations of Homo sapiens EPB41L5 in curated interaction databases, through Pathway Commons

EPB41L5 interacts with AASDHPPT (BioGRID) [PMID 33961781]; ABT1 (BioGRID) [PMID 33961781]; ACOX1 (BioGRID) [PMID 33961781]; ACOX3 (BioGRID) [PMID 33961781]; ADISSP (BioGRID) [PMID 33961781]; ADSL (BioGRID) [PMID 33961781]; AFDN (BioGRID) [PMID 34079125]; AFF4 (IntAct/BioGRID) [PMID 28514442]; AGPS (BioGRID) [PMID 34079125]; AHCY (IntAct/BioGRID) [PMID 28877994, 33961781]; ALKBH5 (BioGRID) [PMID 33961781]; ANKHD1 (BioGRID) [PMID 33961781]; ANKRD17 (BioGRID) [PMID 33961781]; AP3B1 (IntAct/BioGRID) [PMID 28514442]; AP3M1 (BioGRID) [PMID 33961781]; APEX1 (BioGRID) [PMID 28986522]; APP (BioGRID) [PMID 21832049]; ARF6 (BioGRID) [PMID 34079125]; ARL13B (BioGRID) [PMID 35844135]; ARL14 (BioGRID) [PMID 35844135]; ARL15 (BioGRID) [PMID 35844135]; ARL4C (BioGRID) [PMID 35844135]; ARRB2 (IntAct/BioGRID) [PMID 28514442, 33961781]; ASH2L (IntAct/BioGRID) [PMID 28514442]; ATG12 (IntAct) [PMID 17353931].
EPB41L5 interacts with ATP1B3 (BioGRID) [PMID 31462741]; ATP5IF1 (BioGRID) [PMID 33961781]; ATXN2 (BioGRID) [PMID 33961781]; AXL (BioGRID) [PMID 35022314]; BLTP3A (IntAct/BioGRID) [PMID 28514442, 33961781]; BOD1L1 (IntAct/BioGRID) [PMID 28514442, 33961781]; BRD2 (IntAct/BioGRID) [PMID 28514442, 33961781]; BRD7 (BioGRID) [PMID 30940648]; C11orf52 (BioGRID) [PMID 34079125]; CAMKV (IntAct/BioGRID) [PMID 28514442]; CARMIL1 (BioGRID) [PMID 33961781]; CASK (BioGRID) [PMID 33961781]; CASQ2 (IntAct/BioGRID) [PMID 26186194, 28514442, 33961781]; CAV1 (BioGRID) [PMID 34079125]; CCDC50 (BioGRID) [PMID 33961781]; CCNT1 (BioGRID) [PMID 33961781]; CD6 (BioGRID) [PMID 33961781]; CDC42 (BioGRID) [PMID 31871319]; CDC42EP4 (BioGRID) [PMID 33961781]; CDK6 (BioGRID) [PMID 33961781]; CFTR (IntAct) [PMID 36012204]; CHD9 (IntAct/BioGRID) [PMID 28514442, 33961781]; CIAO1 (BioGRID) [PMID 33961781]; CMTR1 (BioGRID) [PMID 33961781]; COIL (BioGRID) [PMID 33961781].
EPB41L5 interacts with CPSF7 (BioGRID) [PMID 33961781]; CRB1 (IntAct/BioGRID) [PMID 17920587, 31462741]; CRB2 (IntAct) [PMID 17920587]; CRB3 (IntAct) [PMID 17920587]; CT45A5 (BioGRID) [PMID 33961781]; CTDP1 (IntAct/BioGRID) [PMID 31240132]; CTNNB1 (BioGRID) [PMID 34079125]; CTTN (IntAct) [PMID 28877994]; CWC22 (IntAct/BioGRID) [PMID 28514442, 33961781]; CWC27 (IntAct/BioGRID) [PMID 28514442, 33961781]; CXADR (BioGRID) [PMID 34079125]; CXXC1 (IntAct/BioGRID) [PMID 28514442, 33961781]; CYRIB (BioGRID) [PMID 33961781]; DBN1 (BioGRID) [PMID 33961781]; DBT (BioGRID) [PMID 33961781]; DCAF5 (IntAct/BioGRID) [PMID 28514442, 33961781]; DCAF8 (IntAct/BioGRID) [PMID 28514442, 33961781]; DDX39A (BioGRID) [PMID 32393512]; DENND2D (IntAct/BioGRID) [PMID 26186194, 28514442, 33961781]; DGCR8 (BioGRID) [PMID 33961781]; DIRAS3 (BioGRID) [PMID 34079125]; DIS3 (BioGRID) [PMID 33961781]; DNAJC5 (BioGRID) [PMID 33957083]; DNAJC5B (BioGRID) [PMID 33957083]; DNPEP (BioGRID) [PMID 33961781].
EPB41L5 interacts with EAF1 (IntAct/BioGRID) [PMID 26186194, 28514442, 33961781]; EBAG9 (BioGRID) [PMID 34079125]; ECT2 (BioGRID) [PMID 31586073]; EPB41L3 (BioGRID) [PMID 33961781]; EPB41L4A (BioGRID) [PMID 34079125]; ESR1 (IntAct/BioGRID) [PMID 21182205, 31527615, 33731348]; ESR2 (IntAct) [PMID 21182203]; EZR (BioGRID) [PMID 34079125]; FAM120B (BioGRID) [PMID 33961781]; FGF13 (BioGRID) [PMID 33961781]; FGFBP1 (BioGRID) [PMID 33961781]; FHL2 (IntAct/BioGRID) [PMID 28514442, 33961781]; FLOT1 (BioGRID) [PMID 34079125]; FNTA (IntAct/BioGRID) [PMID 28514442, 33961781]; GCA (BioGRID) [PMID 33961781]; GCLM (BioGRID) [PMID 33961781]; GEMIN4 (BioGRID) [PMID 33961781]; GIGYF2 (BioGRID) [PMID 33961781]; GJA1 (BioGRID) [PMID 34079125]; GJD3 (BioGRID) [PMID 34079125]; GMPPB (BioGRID) [PMID 33961781]; GPBP1 (IntAct/BioGRID) [PMID 28514442, 33961781]; GPBP1L1 (IntAct/BioGRID) [PMID 28514442, 33961781]; H1-1 (BioGRID) [PMID 33961781]; H1-3 (BioGRID) [PMID 33961781].
EPB41L5 interacts with H1-4 (BioGRID) [PMID 33961781]; H1-7 (BioGRID) [PMID 33961781]; H2AC11 (BioGRID) [PMID 33961781]; H2AC13 (BioGRID) [PMID 33961781]; H2AC15 (BioGRID) [PMID 33961781]; H2AC16 (BioGRID) [PMID 33961781]; H2AC17 (BioGRID) [PMID 33961781]; H2AC4 (BioGRID) [PMID 33961781]; H2AC8 (BioGRID) [PMID 33961781]; H2BC17 (IntAct/BioGRID) [PMID 28514442, 33961781]; HBS1L (BioGRID) [PMID 33961781]; HDDC3 (BioGRID) [PMID 33961781]; HECTD1 (IntAct/BioGRID) [PMID 28514442, 33961781]; HMCES (BioGRID) [PMID 33961781]; HNRNPLL (BioGRID) [PMID 33961781]; HRAS (BioGRID) [PMID 30639242]; HSCB (IntAct/BioGRID) [PMID 28380382]; IKZF4 (BioGRID) [PMID 33961781]; IMPACT (BioGRID) [PMID 33961781]; INTS13 (BioGRID) [PMID 33961781]; JUN (IntAct) [PMID 25609649]; KBTBD6 (BioGRID) [PMID 33961781]; KBTBD7 (BioGRID) [PMID 33961781]; KCNJ2 (IntAct) [PMID 32541000]; KCNK3 (IntAct) [PMID 36012204].
EPB41L5 interacts with KLC2 (BioGRID) [PMID 33961781]; KRAS (IntAct/BioGRID) [PMID 30194290, 30639242, 34079125]; KRR1 (BioGRID) [PMID 33961781]; LAMP1 (BioGRID) [PMID 34079125]; LAMP2 (BioGRID) [PMID 34079125]; LAMP3 (BioGRID) [PMID 34079125]; LAMTOR1 (BioGRID) [PMID 34079125]; LANCL2 (BioGRID) [PMID 33961781]; LAPTM5 (BioGRID) [PMID 35842443]; LCK (BioGRID) [PMID 34079125]; LIN28A (BioGRID) [PMID 33961781]; LIN7A (BioGRID) [PMID 33961781]; LRPAP1 (BioGRID) [PMID 33961781]; LRRC1 (BioGRID) [PMID 33961781]; LYAR (BioGRID) [PMID 33961781]; LYN (BioGRID) [PMID 34079125]; MAGEB2 (BioGRID) [PMID 33961781]; MAPK1 (BioGRID) [PMID 33961781]; MAPK3 (BioGRID) [PMID 33961781]; MARCKS (BioGRID) [PMID 34079125]; MASTL (IntAct/BioGRID) [PMID 26496610]; MCM3 (BioGRID) [PMID 33961781]; MDK (IntAct/BioGRID) [PMID 28514442, 33961781]; MIB1 (BioGRID) [PMID 27510968, 31462741]; MIDEAS (IntAct/BioGRID) [PMID 26496610].
EPB41L5 interacts with MIPEP (BioGRID) [PMID 33961781]; MLLT3 (IntAct/BioGRID) [PMID 28514442, 33961781]; MRPS25 (BioGRID) [PMID 33961781]; MYC (BioGRID) [PMID 29467282, 35013218]; MYCN (BioGRID) [PMID 35013218]; NAA30 (BioGRID) [PMID 33961781]; NAF1 (IntAct/BioGRID) [PMID 28514442, 33961781]; NAGK (IntAct/BioGRID) [PMID 28514442, 33961781]; NAP1L1 (IntAct/BioGRID) [PMID 26186194, 28514442, 33961781]; NAPA (IntAct) [PMID 28877994]; NAPG (IntAct) [PMID 28877994]; NEIL1 (BioGRID) [PMID 33961781]; NEK4 (IntAct/BioGRID) [PMID 25798074]; NEK9 (BioGRID) [PMID 33961781]; NLRP2 (BioGRID) [PMID 33961781]; NPM1 (BioGRID) [PMID 33961781, 35271311]; NPM3 (BioGRID) [PMID 33961781, 35271311]; NRAS (IntAct/BioGRID) [PMID 30194290, 30639242]; NT5C2 (BioGRID) [PMID 33961781]; NTRK1 (IntAct/BioGRID) [PMID 25921289, 35384245]; NTRK2 (IntAct/BioGRID) [PMID 35384245]; NUP155 (BioGRID) [PMID 33961781]; OCLN (BioGRID) [PMID 34079125]; OTUD4 (BioGRID) [PMID 33961781]; PALS1 (IntAct) [PMID 17920587].
EPB41L5 interacts with PANX1 (BioGRID) [PMID 34079125]; PARD3 (BioGRID) [PMID 34079125]; PARK7 (IntAct/BioGRID) [PMID 26496610]; PBK (BioGRID) [PMID 33961781]; PDIA6 (BioGRID) [PMID 33961781]; PHGDH (IntAct) [PMID 28877994]; PIP4K2A (IntAct/BioGRID) [PMID 28514442, 33961781]; PIP4K2C (BioGRID) [PMID 33961781]; PKHD1 (BioGRID) [PMID 34079125]; PLEKHA4 (BioGRID) [PMID 31091453]; PLEKHA7 (IntAct) [PMID 28877994]; PLTP (IntAct/BioGRID) [PMID 26186194, 28514442, 33961781]; PNN (BioGRID) [PMID 31462741]; POLDIP3 (BioGRID) [PMID 33961781]; PPFIA1 (BioGRID) [PMID 33961781]; PPM1A (BioGRID) [PMID 33961781]; PPP2CA (BioGRID) [PMID 33961781]; PPP4R2 (BioGRID) [PMID 33961781]; PPP6R3 (BioGRID) [PMID 33961781]; PRDX1 (BioGRID) [PMID 33961781]; PRICKLE3 (IntAct/BioGRID) [PMID 28514442, 33961781]; PRKAB1 (IntAct) [PMID 17353931]; PRKN (BioGRID) [PMID 35256949, 35509820]; PRKRA (BioGRID) [PMID 33961781]; PTK2 (IntAct/BioGRID) [PMID 32707033, 34079125].
EPB41L5 interacts with PTPN3 (BioGRID) [PMID 28675297]; PTX3 (BioGRID) [PMID 33961781]; PYGM (BioGRID) [PMID 33961781]; RAB11A (BioGRID) [PMID 34079125]; RAB2A (BioGRID) [PMID 34079125]; RAB35 (BioGRID) [PMID 34079125]; RAB4A (BioGRID) [PMID 34079125]; RAB5C (BioGRID) [PMID 34079125]; RAC1 (BioGRID) [PMID 31871319]; RAC2 (BioGRID) [PMID 31871319]; RAC3 (BioGRID) [PMID 31871319]; RAF1 (BioGRID) [PMID 36244648]; RAPGEF2 (BioGRID) [PMID 25332235]; RARA (BioGRID) [PMID 33961781, 35271311]; RAVER1 (BioGRID) [PMID 33961781]; RBBP5 (BioGRID) [PMID 33961781]; RBM25 (BioGRID) [PMID 33961781]; RBM4B (BioGRID) [PMID 33961781]; RC3H1 (BioGRID) [PMID 30209976]; RC3H2 (BioGRID) [PMID 30209976]; RFX1 (BioGRID) [PMID 33961781]; RFX2 (BioGRID) [PMID 33961781]; RHBDF2 (BioGRID) [PMID 31177093]; RHOA (BioGRID) [PMID 31871319]; RHOB (BioGRID) [PMID 31871319, 34079125].
EPB41L5 interacts with RHOC (BioGRID) [PMID 31871319]; RHOD (BioGRID) [PMID 31871319]; RHOF (BioGRID) [PMID 31871319]; RHOG (BioGRID) [PMID 31871319]; RHOH (BioGRID) [PMID 31871319]; RHOJ (BioGRID) [PMID 31871319]; RHOQ (BioGRID) [PMID 31871319]; RHOU (BioGRID) [PMID 31871319]; RHOV (BioGRID) [PMID 31871319]; RMND5A (BioGRID) [PMID 33961781]; RND1 (BioGRID) [PMID 31871319]; RND2 (BioGRID) [PMID 31871319]; RND3 (BioGRID) [PMID 31871319]; RNF113A (BioGRID) [PMID 35819319]; RNF135 (IntAct/BioGRID) [PMID 28514442, 33961781]; RNF151 (BioGRID) [PMID 33961781]; RNF43 (BioGRID) [PMID 34702444]; RNPS1 (BioGRID) [PMID 33961781]; RP9 (BioGRID) [PMID 33961781]; RPL11 (BioGRID) [PMID 33961781]; RPL13 (BioGRID) [PMID 33961781]; RPL13A (BioGRID) [PMID 33961781]; RPL14 (BioGRID) [PMID 33961781]; RPL19 (BioGRID) [PMID 33961781]; RPL22 (BioGRID) [PMID 33961781].
EPB41L5 interacts with RPL3 (BioGRID) [PMID 33961781]; RPL31 (BioGRID) [PMID 33961781]; RPL35 (BioGRID) [PMID 33961781]; RPL7A (BioGRID) [PMID 33961781]; RPLP0 (BioGRID) [PMID 33961781]; RPN1 (IntAct) [PMID 28877994]; RPRD1B (IntAct) [PMID 28877994]; RPS10 (BioGRID) [PMID 33961781]; RPS19 (BioGRID) [PMID 33961781]; RPS3 (BioGRID) [PMID 33961781]; RPS6 (BioGRID) [PMID 33961781]; RPS8 (BioGRID) [PMID 33961781]; RPSA (IntAct/BioGRID) [PMID 28877994, 33961781]; RPSA2 (BioGRID) [PMID 33961781]; RRBP1 (IntAct) [PMID 28877994]; RSPRY1 (IntAct) [PMID 28877994]; SAFB (IntAct) [PMID 28877994]; SDC4 (IntAct) [PMID 28877994]; SEC13 (IntAct) [PMID 28877994]; SEC23A (IntAct) [PMID 28877994]; SEC23B (IntAct) [PMID 28877994]; SEC24C (IntAct) [PMID 28877994]; SEH1L (IntAct) [PMID 28877994]; SEMA7A (IntAct) [PMID 28877994]; SEMG1 (BioGRID) [PMID 33961781].
EPB41L5 interacts with SEPHS1 (IntAct) [PMID 28877994]; SEPTIN2 (IntAct) [PMID 28877994]; SEPTIN7 (IntAct) [PMID 28877994]; SERPINH1 (IntAct) [PMID 28877994]; SET (IntAct/BioGRID) [PMID 28877994, 33961781]; SETD1A (IntAct/BioGRID) [PMID 28514442, 28877994, 33961781]; SF1 (IntAct) [PMID 28877994]; SFN (IntAct/BioGRID) [PMID 36931259]; SFPQ (IntAct) [PMID 28877994]; SGF29 (IntAct) [PMID 28877994]; SGTA (IntAct) [PMID 28877994]; SH3GL1 (IntAct) [PMID 28877994]; SH3KBP1 (IntAct) [PMID 28877994]; SHKBP1 (IntAct) [PMID 28877994]; SIPA1L3 (IntAct) [PMID 28877994]; SLBP (IntAct) [PMID 28877994]; SMAD2 (IntAct/BioGRID) [PMID 18729074]; SMAD3 (IntAct/BioGRID) [PMID 18729074]; SMN1 (IntAct) [PMID 28877994]; SMN2 (IntAct) [PMID 28877994]; SMTN (IntAct) [PMID 28877994]; SNCA (BioGRID) [PMID 36634849]; SNRNP70 (IntAct) [PMID 28877994]; SNW1 (IntAct) [PMID 28877994]; SNX9 (IntAct) [PMID 28877994].
EPB41L5 interacts with SORBS1 (IntAct) [PMID 28877994]; SORBS2 (IntAct) [PMID 28877994]; SPECC1L (BioGRID) [PMID 33961781]; SPINT1 (IntAct) [PMID 28877994]; SPTAN1 (IntAct) [PMID 28877994]; SPTBN1 (IntAct) [PMID 28877994]; SQSTM1 (IntAct) [PMID 28877994]; SRC (IntAct) [PMID 28877994]; SRP19 (BioGRID) [PMID 33961781]; SRRM2 (IntAct) [PMID 28877994]; SRRT (IntAct) [PMID 28877994]; SRSF1 (BioGRID) [PMID 33961781]; SRSF6 (BioGRID) [PMID 33961781]; SSR1 (IntAct) [PMID 28877994]; SSRP1 (IntAct/BioGRID) [PMID 28514442, 33961781]; SSU72 (BioGRID) [PMID 33961781]; STAU1 (BioGRID) [PMID 36232890]; STOML2 (IntAct) [PMID 28877994]; STON2 (IntAct) [PMID 28877994]; STX4 (BioGRID) [PMID 34079125]; STX6 (BioGRID) [PMID 34079125]; STX7 (BioGRID) [PMID 34079125]; SULF2 (BioGRID) [PMID 33961781]; SUZ12 (BioGRID) [PMID 24457600]; SYT2 (BioGRID) [PMID 33961781].
EPB41L5 interacts with TJP1 (BioGRID) [PMID 31462741]; TJP2 (BioGRID) [PMID 31462741, 34079125]; TMEM17 (IntAct/BioGRID) [PMID 26638075]; TPP2 (BioGRID) [PMID 33961781]; TRAF2 (BioGRID) [PMID 33961781]; TRIM67 (BioGRID) [PMID 36215168]; TRIOBP (BioGRID) [PMID 33961781]; TRPC4AP (IntAct/BioGRID) [PMID 28514442, 33961781]; TTC4 (BioGRID) [PMID 33961781]; TTC9C (BioGRID) [PMID 33961781]; TWNK (IntAct/BioGRID) [PMID 26496610]; UBE2O (IntAct/BioGRID) [PMID 28514442, 33961781, 34921745]; VANGL1 (IntAct/BioGRID) [PMID 28514442, 33961781]; VCL (BioGRID) [PMID 34079125]; WDR5 (IntAct/BioGRID) [PMID 26496610]; WRAP73 (BioGRID) [PMID 33961781]; YPEL5 (BioGRID) [PMID 33961781]; YWHAB (IntAct/BioGRID) [PMID 36931259]; YWHAG (IntAct/BioGRID) [PMID 36931259]; YWHAH (IntAct/BioGRID) [PMID 36931259]; YWHAQ (IntAct/BioGRID) [PMID 36931259]; ZC3H10 (BioGRID) [PMID 33961781]; ZC3H3 (BioGRID) [PMID 33961781]; ZC3HC1 (BioGRID) [PMID 33961781]; ZCCHC10 (BioGRID) [PMID 33961781].
EPB41L5 interacts with ZFPL1 (BioGRID) [PMID 34079125]; ZNF346 (BioGRID) [PMID 33961781]; ZRANB1 (BioGRID) [PMID 35944360]; ZWINT (IntAct/BioGRID) [PMID 26496610].